Organism: Xenopus laevis
Source: Alliance of Genome Resources disease annotations
Evidence codes: IEA electronic annotation

Associated genes (2):
- fat2.L (FAT atypical cadherin 2 L homeolog): implicated via orthology, IEA based on FAT2 (Hsa)
- fat2.S (FAT atypical cadherin 2 S homeolog): implicated via orthology, IEA based on FAT2 (Hsa)

Disease: spinocerebellar ataxia 45
An autosomal dominant cerebellar ataxia that has material basis in heterozygous mutation in the FAT2 gene on chromosome 5q33.
Identifier: DOID:0080287
Synonyms: FAT2-RELATED CONDITION; SCA45; spinocerebellar ataxia type 45
Parent terms: is a autosomal dominant cerebellar ataxia
